Organism: Caenorhabditis elegans
Source: WormEnrichr library RNAi Phenotypes WormBase 2018
Set type: genes associated with a phenotype

Genes (69):
wdr-23 tpi-1 tkt-1 mct-6 rpn-9 cyn-13 riok-1 csn-5 let-60 csn-3 eef-2 M01E5.4 ari-2 ech-6 sdhb-1 ife-2 daf-3 hda-2 ddl-1 csn-2 ent-5 aak-1 eif-1.A ftn-1 phb-2
sam-4 C48B6.2 ubl-5 eef-1A.1 F53H1.3 tif-1A R07E5.19 rbpl-1 phb-1 ttc-4 Y116A8C.33 aka-1 ife-5 cyp-35C1 rsks-1 C03H5.3 let-765 stn-1 gclm-1 vps-34 csn-6 ent-1 csn-4 eef-1B.1 cif-1
pdcd-2 daf-4 alh-1 daf-2 ntfc-1 let-502 fah-1 csn-1 ddl-2 cct-2 lbp-6 eef-1A.2 eef-1G ife-1 pigb-1 eif-1 ifg-1 ent-2 F30A10.9

Gene list: organism oxidative stress resistant WBPhenotype:0001663
